Organism: Mus musculus
Source: Enrichr library MGI Mammalian Phenotype Level 4 2024
Set type: genes associated with a phenotype
Resource: http://www.informatics.jax.org/

Genes (22):
- Arl6 (ADP-ribosylation factor-like 6)
- Bbs1 (Bardet-Biedl syndrome 1)
- Bbs7 (Bardet-Biedl syndrome 7)
- Cdk5r1 (cyclin dependent kinase 5, regulatory subunit 1)
- Chmp1a (charged multivesicular body protein 1A)
- Drd1 (dopamine receptor D1)
- Dscam (DS cell adhesion molecule)
- Ebf1 (early B cell factor 1)
- Foxg1 (forkhead box G1)
- Fzd3 (frizzled class receptor 3)
- Gsx2 (GS homeobox 2)
- Mkks (McKusick-Kaufman syndrome)
- Ppm1l (protein phosphatase 1 (formerly 2C)-like)
- Slc25a12 (solute carrier family 25 (mitochondrial carrier, Aralar), member 12)
- Slc9a6 (solute carrier family 9 (sodium/hydrogen exchanger), member 6)
- Sp9 (trans-acting transcription factor 9)
- Svbp (small vasohibin binding protein)
- Vps13a (vacuolar protein sorting 13A)
- Wasf1 (WASP family, member 1)
- Zdhhc13 (zinc finger, DHHC domain containing 13)
- Zdhhc17 (zinc finger, DHHC domain containing 17)
- Zswim6 (zinc finger SWIM-type containing 6)

Gene list: Decreased Striatum Size MP:0012468
